# glyceraldehyde-3-phosphate metabolic process

Organism: Homo sapiens
Source: Harmonizome dataset GO Biological Process Annotations 2025
Set type: biological process
Association: gene-biological process associations from curated gene annotations
Measurement: association by literature curation

The chemical reactions and pathways involving glyceraldehyde-3-phosphate, an important intermediate in glycolysis. (Gene Ontology, GO_0019682)

Genes (8):
TKT, RPE, TALDO1, RPEL1, TPI1, SHPK, RPIA, GLYCTK

Link: http://amigo.geneontology.org/amigo/term/GO:0019682
